Organism: Homo sapiens
Source: Comparative Toxicogenomics Database

Marker or mechanism genes (4):
- AR (androgen receptor): PMID 1303262, 8281139
- CHEK2 (checkpoint kinase 2): PMID 11967536
- RAD51B (RAD51 paralog B): PMID 23001122
- TOX3 (TOX high mobility group box family member 3): PMID 23001122

Disease: Breast Neoplasms, Male
Identifier: MESH:D018567
